Organism: Homo sapiens
Source: Harmonizome dataset Reactome Pathways 2024
Set type: pathway
Association: protein-pathway associations from curated pathways
Measurement: association by literature curation

Genes (92):
ACTB ACTL6A AGO1 AGO2 AGO3 AGO4 AKT2 ARID1A ARID1B ASAH1 ATP6AP2 ATP6V0A1 ATP6V0B ATP6V0C ATP6V0E1 ATP6V0E2 ATP6V1A ATP6V1B2 ATP6V1C1 ATP6V1D ATP6V1E1 ATP6V1F ATP6V1G1 ATP6V1H BCL2
BCL2A1 BCL7A BCL7B BCL7C BIRC7 CCNB1 CCND1 CDK2 CDKN1A CDKN2A CEACAM1 CREB1 CTNNB1 DCT DIAPH1 DICER1 DPF1 DPF2 DPF3 GMPR GPR143 HDAC1 HINT1 IRF4 LEF1
LIG1 MAPK14 MET MITF MLANA MLPH MOV10 MYO5A MYRIP PLK1 PMEL POU3F2 PPARGC1A RAB27A SIN3A SIRT1 SMARCA2 SMARCA4 SMARCB1 SMARCC1 SMARCC2 SMARCD1 SMARCD2 SMARCD3 SMARCE1
SOX10 SS18 SS18L1 SYTL2 TBX2 TCF7 TCF7L1 TCF7L2 TERT TFAP2A TNRC6A TNRC6B TNRC6C TRPM1 TYR TYRP1 USF1

Gene list: MITF-M-dependent gene expression
Link: https://reactome.org/PathwayBrowser/#/R-HSA-9856651
